Organism: Homo sapiens
Source: Harmonizome dataset DisGeNET Gene-Disease Associations
Set type: disease
Association: gene-disease associations curated from genetic association studies
Measurement: genetic association by data aggregation from genome-wide association and other genetic association studies

Genes (117):
ICOS, CD3D, KIF15, SH3KBP1, SRY, ARHGAP29, MAP3K7, SPAG1, SETD2, IDS, PIK3CD, FCGR3A, CFAP298, DRC2, DNAAF1, CDH1, BPTF, MGP, CD19, ODAD1, COL2A1, JAGN1, MLXIPL, DEFB104A, DEFB103A,
DPF2, IL6, MSX1, HYDIN, FLNA, IRF6, DRC4, SLC11A1, CR2, UBB, SPAG11B, PSMD12, NSD1, DEFB104B, ZMYND10, CD79B, TPP2, ZNF341, WDR26, ADAT3, SLC35C1, PCYT1A, ACP5, DHCR7, DRC1,
TLR4, DNAAF11, NECTIN1, LBR, BLNK, HYAL1, BACH2, TNFRSF13B, TNFRSF13C, NFKB2, TP63, MUC5AC, GNPTAB, FUT2, HAAO, LRBA, SDCCAG8, IL2RB, BMP4, DEFB107A, DEFB103B, MBL2, BCOR, IL1B, RAC1,
SMARCD2, TNF, CD3G, EHMT1, A2ML1, DNAAF5, KDM6A, ELN, ADA, CD3E, DEFB4A, KMT2D, RELB, CCDC40, DNAH11, UNC119, GAS2L2, IL17RA, SRCAP, SPAG11A, DNAI2, PTPN11, POLR3A, GRHL3, DEAF1,
ODAD2, USB1, NAA10, CFI, DEFB107B, ACTL6A, DEFB4B, TCF3, PLG, CD79A, DLX4, DLG1, PTCH1, RPL11, ODAD3, FGFR3, ATN1

Gene list: Recurrent Otitis Media
Increased susceptibility to otitis media, as manifested by recurrent episodes of otitis media. (Human Phenotype Ontology, HP_0000403)
Link: https://www.disgenet.org/browser/0/1/0/C0747085
